Gene list: SNU13
Species: Saccharomyces cerevisiae
Database: YeastEnrichr library PPI Hubs BioGRID 2018
Set type: interaction partners of the named gene

Genes (69):
- YRA1 (RNA-binding protein YRA1)
- PRP19 (E3 ubiquitin-protein ligase PRP19)
- DSN1 (MIND complex subunit DSN1)
- PRP43 (DEAH-box ATP-dependent RNA helicase PRP43)
- GCN5 (histone acetyltransferase GCN5)
- BFR1 (Bfr1p)
- UTP4 (small subunit rRNA maturation protein UTP4)
- NOP1 (rRNA methyltransferase NOP1)
- SRO9 (Sro9p)
- SGF29 (Sgf29p)
- PEX30 (peroxisome biogenesis protein)
- EIS1 (Eis1p)
- SPT7 (SAGA histone acetyltransferase complex subunit SPT7)
- DBP3 (RNA-dependent ATPase DBP3)
- YCF1 (ATP-binding cassette glutathione S-conjugate transporter YCF1)
- NOP15 (rRNA-binding ribosome biosynthesis protein NOP15)
- HIT1 (Hit1p)
- RFC5 (replication factor C subunit 5)
- MMS22 (Mms22p)
- SKI2 (SKI complex RNA helicase subunit SKI2)
- RRP5 (Rrp5p)
- NUP116 (FG-nucleoporin NUP116)
- MAK21 (RNA-binding ribosome biosynthesis protein MAK21)
- RPF2 (rRNA-binding ribosome biosynthesis protein RPF2)
- BRR2 (ATP-dependent RNA helicase BRR2)
- UBP15 (ubiquitin-specific protease UBP15)
- TOM1 (E3 ubiquitin-protein ligase TOM1)
- NOP9 (RNA-binding RNA processing protein NOP9)
- PBS2 (mitogen-activated protein kinase kinase PBS2)
- SNR17A (ncRNA)
- PIH1 (Pih1p)
- HTZ1 (histone H2AZ)
- CDC28 (cyclin-dependent serine/threonine-protein kinase CDC28)
- SMB1 (mRNA splicing protein SMB1)
- RVB1 (RuvB family ATP-dependent DNA helicase pontin)
- SNR128 (ncRNA)
- SPC1 (signal peptidase complex subunit SPC1)
- MLP2 (Mlp2p)
- BRE5 (Bre5p)
- PRP4 (U4/U6-U5 snRNP complex subunit PRP4)
- SBP1 (Sbp1p)
- BPL1 (biotin--)
- NOC4 (ribosome biosynthesis protein NOC4)
- VHR1 (Vhr1p)
- UBP3 (mRNA-binding ubiquitin-specific protease UBP3)
- SLF1 (Slf1p)
- EFG1 (Efg1p)
- CUZ1 (Cuz1p)
- RPA135 (DNA-directed RNA polymerase I core subunit RPA135)
- GIS2 (mRNA-binding translational activator GIS2)
- RAD30 (DNA-directed DNA polymerase eta)
- TAF5 (chromatin modification protein)
- SNU66 (U4/U6-U5 snRNP complex subunit SNU66)
- BUD3 (Bud3p)
- BUD22 (Bud22p)
- MPT5 (Mpt5p)
- RLP7 (Rlp7p)
- RSA1 (Rsa1p)
- SEN15 (Sen15p)
- ARD1 (peptide alpha-N-acetyltransferase complex A subunit ARD1)
- SAM50 (SAM complex subunit SAM50)
- YAP1801 (Yap1801p)
- WHI3 (mRNA-binding protein WHI3)
- LSM1 (Lsm1p)
- NOP58 (RNA-processing protein NOP58)
- NOP56 (snoRNP complex protein NOP56)
- SMN2
- DHH1 (DExD/H-box ATP-dependent RNA helicase DHH1)
- NUFIP1
